# ATP hydrolysis activity

Organism: Homo sapiens
Source: Gene Ontology annotations
Aspect: molecular function
Evidence codes: EXP inferred from experiment; IBA biological aspect of ancestor; IDA direct assay; IEA electronic annotation; IMP mutant phenotype; IPI physical interaction; ISS sequence or structural similarity; NAS non-traceable author statement; TAS traceable author statement

Catalysis of the reaction: ATP + H2O = ADP + H+ phosphate. ATP hydrolysis is used in some reactions as an energy source, for example to catalyze a reaction or drive transport against a concentration gradient.

Genes annotated directly (178):
- HSP90B1: enables, IEA; ISS; IBA
- HELB: enables, EXP PMID:12181327; IEA
- HSPA1B: enables, IDA PMID:21231916; TAS; IEA; IBA
- YTHDC2: enables, EXP PMID:29033321; IEA
- MYO1E: enables, IDA PMID:11940582
- ABCG5: contributes to, IDA PMID:16893193 | enables, IEA
- TOR3A: enables, IDA PMID:23569223; IEA
- DHX15 (DEAH-box helicase 15): enables, EXP PMID:19432882; EXP PMID:32179686; IEA
- ABCA3: enables, IDA PMID:16959783; IEA
- RTEL1: enables, EXP PMID:18957201; IEA
- PEX1: enables, IMP PMID:16854980; IEA; IBA
- RNF213: enables, IDA PMID:21799892; IDA PMID:24658080; IDA PMID:26126547; IEA
- CHD3: enables, IDA PMID:28977666; EXP PMID:30397230; TAS; IBA; 1 more
- MYH8: enables, IMP (occurs in perinatal stage; occurs in cell of skeletal muscle) PMID:17041932
- DDX41: enables, EXP PMID:35613581; IEA
- SNRNP200: enables, EXP PMID:23045696; EXP PMID:35241646; IEA
- MCM9: enables, EXP PMID:37309874; IEA
- INO80: enables, EXP PMID:16298340; EXP PMID:21303910; IBA; IEA
- ABCE1: enables, IDA PMID:20122402; TAS; IEA
- MTREX: enables, EXP PMID:29844170; EXP PMID:29906447; IEA
- FIGNL1: enables, IDA PMID:39636933; IEA; IBA
- CARNS1: enables, IDA PMID:20097752; IEA; IBA
- RAD51: enables, EXP PMID:15226506
- DDX55: enables, IDA PMID:33048000; IEA
- SKIC2: enables, EXP PMID:35120588; EXP PMID:7610041; IEA
- ATP5F1C (ATP synthase F1 subunit gamma): contributes to, NAS PMID:8227057
- BLM: enables, EXP PMID:24816114; EXP PMID:25901030; EXP PMID:9388193; IEA
- CHD6: enables, EXP PMID:17027977; EXP PMID:28533432; IBA; IEA
- ERCC2: enables, EXP PMID:8413672; EXP PMID:9771713; IEA
- ATAD3A: enables, IMP PMID:20154147; IMP PMID:39116259; IEA
- MOV10: enables, EXP PMID:24726324
- HLTF: enables, EXP PMID:1994885; EXP PMID:26051180; IEA
- NTPCR: enables, EXP PMID:17291528; IEA
- G3BP1: enables, EXP PMID:9889278; IEA
- SETX: enables, EXP PMID:36864660; IEA
- CLPX: enables, IDA PMID:22710082; EXP PMID:28874591; IEA; IBA
- C10orf88: enables, IDA PMID:25063848; IBA; IEA
- DDX20: enables, EXP PMID:10383418; EXP PMID:20510246; IEA
- MCM3: enables, EXP PMID:32453425; IEA
- UPF1: enables, IDA PMID:30218034; IEA
- ERCC6L: enables, EXP PMID:23973328; EXP PMID:28977671; IEA
- CFTR: enables, IDA PMID:11524016; EXP PMID:15284228; EXP PMID:26627831; IDA PMID:8910473; 1 more
- DDX17: enables, EXP PMID:8871553; IEA
- MCM2: enables, EXP PMID:32453425; IEA
- SMARCAL1: enables, EXP PMID:18805831; IEA
- DDX39B: enables, EXP PMID:20844015; IEA
- HSPA13: enables, IDA PMID:8131751; IEA; IBA
- TWNK: enables, EXP PMID:12975372; EXP PMID:17324440; EXP PMID:18039713; EXP PMID:18971204; 6 more
- BRIP1: enables, EXP PMID:14983014; EXP PMID:20639400; EXP PMID:36608669; IEA
- MYO19: enables, IDA PMID:23568824; IEA
- HSP90AA1: enables, EXP PMID:12526792; IDA PMID:15937123; IDA PMID:29127155; TAS; 2 more
- SMARCA2: enables, EXP PMID:30339381; IEA
- RAD54L: enables, EXP PMID:11884632; EXP PMID:9774452; IEA
- CLPB: enables, EXP PMID:25597510; IMP PMID:34115842; EXP PMID:35247700; EXP PMID:36170828; 3 more
- MORC2: enables, IDA PMID:23260667; EXP PMID:28581500; IDA PMID:29440755; IEA
- IFIH1: enables, IMP PMID:19211564; EXP PMID:22160685; IEA
- FBH1: enables, EXP PMID:11956208; EXP PMID:23393192; IEA
- YME1L1: enables, EXP PMID:27786171; IEA
- ABCG8: contributes to, IDA PMID:16893193 | enables, IEA
- CHD7: enables, EXP PMID:28533432; IBA; IEA
- ABCD2: enables, IDA PMID:29397936; IEA
- POLQ: enables, EXP PMID:36455556; IEA
- RAD50: enables, IDA PMID:27889449; IDA PMID:9651580; IEA
- MYH3: enables, IMP (occurs in embryo; part of embryo development) PMID:16642020
- CCT5: enables, EXP PMID:23612981; IEA
- CHD5: enables, TAS; ISS; IBA; IEA
- RUVBL2: enables, EXP PMID:10428817; IDA PMID:10966108; EXP PMID:17157868; IMP PMID:33205750; 2 more
- IGHMBP2: enables, EXP PMID:19158098; IDA PMID:22965130; IDA PMID:30218034; IEA
- TOR1A: enables, IDA PMID:23569223; IEA
- DDX50: enables, EXP PMID:12027455; IEA
- ABCB10: enables, IDA PMID:33253225; IEA
- VCP: enables, TAS PMID:15215856; IMP PMID:23349634; IDA (part of ERAD pathway; occurs in endoplasmic reticulum membrane) PMID:24129571; EXP PMID:26471729; 2 more
- TTF2: enables, EXP PMID:9748214; IEA
- DNA2: enables, TAS PMID:18995831; IMP PMID:31478350; IEA
- ABCD3: enables, IDA PMID:11248239; IDA PMID:29397936; IEA
- ATP1A1: enables, IDA (part of intracellular potassium ion homeostasis) PMID:10636900; IEA
- RECQL: enables, EXP PMID:35025765; EXP PMID:7527136; EXP PMID:8056767; IEA
- TOR1B (torsin family 1 member B): enables, IDA PMID:20015956; IDA PMID:23569223; IEA
- CCT4: enables, EXP PMID:23612981; IEA
- SMCHD1: enables, EXP PMID:29748383; ISS; IEA
- SMARCA1: enables, EXP PMID:14609955; EXP PMID:15310751; EXP PMID:15640247; EXP PMID:28801535; 2 more
- AQR: enables, EXP PMID:25599396; IEA
- MYO3A: enables, EXP PMID:34788109; IEA
- CHD9: enables, EXP PMID:16095617; IEA
- MCM6: enables, EXP PMID:25661590; IEA
- ENTPD3: enables, EXP PMID:10231536; EXP PMID:11300774; EXP PMID:15966724; EXP PMID:9675246; 1 more
- HELZ2: enables, EXP PMID:37602378
- DHX58: enables, IMP PMID:19211564; EXP PMID:19403670; IEA
- ACIN1: enables, NAS PMID:10490026
- HELQ (helicase, POLQ like): enables, EXP PMID:11751861; EXP PMID:34316696; EXP PMID:34937945; IEA
- DDX39A: enables, EXP PMID:20844015; IEA
- CHD1L: enables, IMP PMID:19661379; EXP PMID:29220652; EXP PMID:29220653; EXP PMID:34486521; 1 more
- ERCC3: enables, IDA PMID:17466626; EXP PMID:8663148; IEA
- PFN2 (profilin 2): enables, IDA (part of negative regulation of actin filament polymerization) PMID:7758455
- ABCA4: enables, IDA PMID:29847635; IDA PMID:33375396; EXP PMID:33605212; EXP PMID:39128720; 2 more
- DDX42: enables, EXP PMID:16397294; IEA
- DDX49: enables, EXP PMID:29618122; IEA
- ABCB6: enables, IDA PMID:33007128; IEA
- DHX34: enables, IMP PMID:33205750; IEA
- ATAD2: enables, IDA PMID:17998543; IEA; IBA
- ATP5F1A: contributes to, IEA
- ATP2B1: enables, IDA PMID:30190470; IEA
- RHOT1: enables, IDA PMID:30513825; IEA
- FANCM: enables, EXP PMID:16116422; EXP PMID:17289582; EXP PMID:19423727; EXP PMID:20347429; 1 more
- SMARCA4: enables, EXP PMID:30339381; IEA
- NAV2: enables, EXP PMID:12214280; IEA
- ACTB: enables, IDA PMID:25255767
- DHX30: enables, EXP PMID:29100085; IEA
- WRNIP1: enables, IMP PMID:15670210; IEA
- SWSAP1: enables, IDA PMID:21965664; IDA PMID:34253720; IDA PMID:40345587
- NLRP10: enables, IDA PMID:23861819
- ENTPD1: enables, EXP PMID:8529670; EXP PMID:8626624; EXP PMID:8955160; EXP PMID:8996251; 1 more
- ASCC3: enables, IDA PMID:32579943; IDA PMID:36302773; TAS; IEA
- DHX36: enables, EXP PMID:16150737; EXP PMID:18842585; EXP PMID:21586581; EXP PMID:21846770; 2 more
- MCM4: enables, EXP PMID:25661590; IEA
- AFG3L2: enables, IDA PMID:19748354; IDA PMID:31327635; IEA
- NLRP1: enables, IDA PMID:33243852
- ERCC6 (ERCC excision repair 6, chromatin remodeling factor): enables, EXP PMID:16246722; EXP PMID:9565609; IEA
- ATP1A2: enables, IMP PMID:23954377; IEA
- HSP90AB1 (heat shock protein 90 alpha family class B member 1): enables, TAS; IEA; IBA
- NLRP3: enables, IDA PMID:17483456; IDA PMID:31086327; IDA PMID:31086329; IEA
- HSPA8: enables, EXP PMID:12526792; NAS PMID:8530083; TAS; IEA; 1 more
- KIF20B: enables, IDA PMID:11470801; IDA PMID:12740395; IBA
- CHD4: enables, IDA PMID:28977666; TAS; IBA; IEA
- OLA1: enables, IDA PMID:17430889; IEA; IBA
- CHD8: enables, EXP PMID:18378692; EXP PMID:28533432; IBA; IEA
- RHOT2: enables, IDA PMID:30513825; IEA
- MYO5A: enables, IDA PMID:10448864
- FIGNL2: enables, IEA; ISS; IBA
- GET3: enables, IDA PMID:8884272; IDA PMID:9712828; IEA; IBA
- ATP6V1H: contributes to, NAS PMID:9442887
- EIF4A2: enables, IDA PMID:11922617; IEA
- DDX3X: enables, IDA PMID:10074132; EXP PMID:15507209; EXP PMID:17357160; IDA PMID:21589879; 3 more
- RAD54B: enables, EXP PMID:11884632; EXP PMID:16428451; IEA
- ZRANB3: enables, EXP PMID:21078962; EXP PMID:22704558; EXP PMID:22705370; EXP PMID:28621305; 1 more
- RECQL5: enables, EXP PMID:22013166; EXP PMID:28100692; IEA
- DHX9: enables, IMP PMID:11416126; EXP PMID:1537828; EXP PMID:20510246; EXP PMID:20669935; 6 more
- XRCC6: enables, EXP PMID:7957065; IDA PMID:9368068; IEA
- ATP13A2: enables, NAS PMID:24252804; IEA
- EIF4A3: enables, EXP PMID:16170325; EXP PMID:17375189; EXP PMID:22961380; IEA
- DHX37: enables, EXP PMID:30582406; IEA
- RHOBTB3: enables, IDA PMID:19490898; TAS
- RIGI: enables, IMP PMID:19211564; IEA
- DDX19B: enables, EXP PMID:10428971; IEA
- HSPA6 (heat shock protein family A (Hsp70) member 6): enables, IDA PMID:21231916; IEA; IBA
- TRAP1: enables, IDA PMID:25531069; IEA; IBA
- DDX1: enables, EXP PMID:21589879; IEA
- MYH4: enables, NAS PMID:10388558
- ENTPD8: enables, EXP PMID:16752921; EXP PMID:17095758; EXP PMID:17603550; IEA
- XRCC5: enables, EXP PMID:7957065; IDA PMID:9368068; IEA
- PIF1: enables, EXP PMID:16522649; EXP PMID:17827721; EXP PMID:18835853; EXP PMID:19700773; 2 more
- SMARCA5: enables, IDA PMID:12972596; IEA
- SLFN11: enables, IDA PMID:29395061
- WRN: enables, IDA PMID:10373438; IDA PMID:10871376; EXP PMID:16622405; EXP PMID:9224595; 3 more
- ENTPD2: enables, EXP PMID:10510450; EXP PMID:12888562; EXP PMID:16101300; EXP PMID:18404504; 1 more
- ZGRF1: enables, EXP PMID:32640219
- HSPA1A: enables, IDA PMID:21231916; TAS; IEA; IBA
- VPS4B: enables, IDA PMID:11563910; IDA PMID:18687924; IEA; IBA
- DDX11: enables, EXP PMID:10648783; EXP PMID:18499658; EXP PMID:22102414; EXP PMID:26089203; 2 more
- ABCD1: enables, IDA PMID:11248239; IDA PMID:16946495; IDA PMID:33500543; IEA
- MCM8: enables, EXP PMID:37309874; IEA
- SUPV3L1: enables, EXP PMID:12466530; IEA
- HSPA5: enables, IDA PMID:20335166; IDA PMID:23975754; EXP PMID:26655470; IEA; 2 more
- RUVBL1: enables, IDA PMID:10966108; EXP PMID:17157868; IMP PMID:33205750; IDA PMID:33367824; 1 more
- SMARCAD1 (SNF2 related chromatin remodeling ATPase with DExD box 1): enables, EXP PMID:21820097; EXP PMID:22960744; IEA
- SMPDL3A: enables, EXP PMID:25288789; EXP PMID:26783088; EXP PMID:28104755; EXP PMID:37890481; 1 more
- SHOC1: enables, IDA PMID:29742103; IEA
- AFG2A: enables, EXP PMID:38554706; IEA; IBA
- ATP5PO: contributes to, IEA
- PEX6: enables, IMP PMID:16854980; IMP PMID:8670792; IEA; IBA
- HSPA9: enables, IDA PMID:18632665; IDA PMID:25615450; EXP PMID:30933555; EXP PMID:31177526; 2 more
- PMS2: enables, EXP PMID:11574484; EXP PMID:30653781; IEA
- VPS4A: enables, IMP PMID:10637304; TAS; IEA; ISS; 1 more
- NSF: enables, TAS; IEA; IBA
- DDX21: enables, EXP PMID:28790157; EXP PMID:9461305; IEA
- MCM7: enables, EXP PMID:25661590; IEA
- ABCG4: enables, IDA PMID:15240127; IEA
- SRCAP: enables, EXP PMID:10347196; IBA; IEA

Genes annotated directly: enables, ISS; IEA (8):
DDX4 ALPL DHX8 DDX19A HELLS TDRD9 DDX31 HFM1

Genes annotated directly: enables, IEA; ISS (6):
RAD54L2, SPG7, VWA8, CCT6B, BCS1L, ATAD1

Genes annotated directly: enables, IEA (158):
ABCA1, ABCA10, ABCA12, ABCA13, ABCA2, ABCA5, ABCA6, ABCA7, ABCA8, ABCA9, ABCB1, ABCB11, ABCB4, ABCB5, ABCB7, ABCB8, ABCB9, ABCC1, ABCC10, ABCC11, ABCC12, ABCC2, ABCC3, ABCC4, ABCC5,
ABCC6, ABCC8, ABCC9, ABCD4, ABCF1, ABCF2, ABCF3, ABCG1, ABCG2, AK6, ATAD3B, ATAD3C, ATAD5, ATF7IP, ATP10A, ATP10B, ATP10D, ATP11A, ATP11B, ATP11C, ATP12A, ATP13A1, ATP13A3, ATP13A4, ATP13A5,
ATP1A3, ATP1A4, ATP2A1, ATP2A2, ATP2A3, ATP2B2, ATP2B3, ATP2B4, ATP2C1, ATP2C2, ATP4A, ATP6V1A, ATP7A, ATP7B, ATP8A1, ATP8A2, ATP8B1, ATP8B2, ATP8B3, ATP8B4, ATP9A, ATP9B, ATRX, BTAF1, CCT2,
CCT3, CCT6A, CCT7, CCT8, CHTF18, DDX10, DDX18, DDX23, DDX24, DDX25, DDX27, DDX28, DDX3Y, DDX43, DDX46, DDX47, DDX5, DDX51, DDX52, DDX53, DDX54, DDX56, DDX59, DDX6, DDX60,
DDX60L, DHX16, DHX29, DHX32, DHX33, DHX35, DHX38, DHX40, DHX57, EIF4A1, HELZ, HSP90AA4P, HSP90AA5P, HSPA4, HSPA4L, HSPH1, HYOU1, IDE, LONP1, LONP2, MCM5, MLH1, MLH3, MORC3, MORC4,
MSH2, NAV3, ORC1, PMS1, PMS2P1, PMS2P2, PMS2P3, PMS2P5, PSMC1, PSMC2, PSMC3, PSMC4, PSMC5, PSMC6, RECQL4, RFC1, RFC2, RFC4, RFC5, RIOK1, SMC1A, SMC1B, SMC2, SMC3, SMC4,
SMC5, TAP1, TAP2, TCP1, TDRD12, TOR2A, TOR4A, TRIP13

Genes annotated directly: enables, IEA; IBA (21):
- KATNA1 (katanin catalytic subunit A1)
- NVL (nuclear VCP like)
- HSPA14 (heat shock protein family A (Hsp70) member 14)
- ATAD2B (ATPase family AAA domain containing 2B)
- HSP90AB3P (heat shock protein 90 alpha family class B member 3, pseudogene)
- HSP90B2P (heat shock protein 90 beta family member 2, pseudogene)
- HSP90AB2P (heat shock protein 90 alpha family class B member 2, pseudogene)
- AFG2B (AAA ATPase AFG2B)
- HSP90AA2P (heat shock protein 90 alpha family class A member 2, pseudogene)
- HSPA2 (heat shock protein family A (Hsp70) member 2)
- HSPA1L (heat shock protein family A (Hsp70) member 1 like)
- HSPA7 (heat shock protein family A (Hsp70) member 7 (pseudogene))
- KATNAL2 (katanin catalytic subunit A1 like 2)
- DRC11 (dynein regulatory complex subunit 11)
- KATNAL1 (katanin catalytic subunit A1 like 1)
- SPAST (spastin)
- AFG1L (AFG1 like ATPase)
- FIGN (fidgetin, microtubule severing factor)
- MDN1 (midasin AAA ATPase 1)
- DRC11L (dynein regulatory complex subunit 11 like)
- HSP90AB4P (heat shock protein 90 alpha family class B member 4, pseudogene)

Genes annotated directly: enables, IBA (34):
KIF12, KIF13A, KIF13B, KIF15, KIF16B, KIF17, KIF18A, KIF18B, KIF19, KIF1A, KIF1B, KIF1C, KIF20A, KIF21A, KIF21B, KIF22, KIF23, KIF25, KIF27, KIF28P, KIF2A, KIF2B, KIF2C, KIF3A, KIF3B,
KIF3C, KIF5A, KIF5B, KIF6, KIF7, KIF9, KIFC1, KIFC2, MYO9B

Genes annotated directly: enables, ISS; IBA; IEA (4):
CHD1, CHD2, KIF14, KIF5C

Genes annotated directly: enables, ISS (8):
ACTA1, ACTA2, ACTC1, ACTG1, ACTG2, COQ8B, HSPD1, MOV10L1

Shown not to apply (4):
- CLU (clusterin): enables, IDA PMID:11123922
- KIF26A (kinesin family member 26A): enables, ISS
- MYO18A (myosin XVIIIA): enables, IDA PMID:23990465
- RSF1 (remodeling and spacing factor 1): enables, IDA PMID:12972596

Complexes and other annotated entities (98):
- SHU complex: enables, NAS PMID:21965664
- GBAF (SWI/SNF) ATP-dependent chromatin remodeling complex, ACTL6B-BICRAL-SMARCA2 variant: enables, NAS PMID:29374058
- Muscle cell-specific SWI/SNF ATP-dependent chromatin remodeling complex, ACTL6B-ARID1B-SMARCA2 variant: enables, NAS PMID:10078207
- SWI/SNF ATP-dependent chromatin remodeling complex, ACTL6B-ARID1A-SMARCA4 variant: enables, NAS PMID:10078207
- MRN double-strand break repair complex: enables, NAS PMID:31147924
- ATP8A2 (ATPase phospholipid transporting 8A2)
- Dynein-2 complex, light-chain variant 3: enables, NAS PMID:25470043
- R2SD co-chaperone complex: enables, NAS PMID:29844425
- Neuron-specific SWI/SNF ATP-dependent chromatin remodeling complex, ARID1A-SMARCA2 variant: enables, NAS PMID:10078207
- Dynein-2 complex, light-chain variant 6: enables, NAS PMID:25470043
- Dynein-2 complex, light-chain variant 7: enables, NAS PMID:25470043
- MutLalpha endonuclease complex: enables, IDA PMID:35189042
- Dynein-2 complex, light-chain variant 4: enables, NAS PMID:25470043
- GBAF (SWI/SNF) ATP-dependent chromatin remodeling complex, ACTL6A-BICRA-SMARCA2 variant: enables, NAS PMID:29374058
- NuRF chromatin remodeling complex: enables, IDA PMID:14609955
- VCP-VCPIP1 AAA ATPase complex: enables, NAS PMID:24163436
- Muscle cell-specific SWI/SNF ATP-dependent chromatin remodeling complex, ACTL6A-ARID1A-SMARCA4 variant: enables, NAS PMID:10078207
- Condensin II complex: enables, NAS PMID:17268547
- CHRAC chromatin remodeling complex: enables, IDA PMID:14759371
- VCP-DERL1 AAA ATPase complex: enables, NAS PMID:16601695
- VCP-YOD1 AAA ATPase complex: enables, IMP PMID:19818707
- Muscle cell-specific SWI/SNF ATP-dependent chromatin remodeling complex, ACTL6B-ARID1B-SMARCA4 variant: enables, NAS PMID:10078207
- GBAF (SWI/SNF) ATP-dependent chromatin remodeling complex, ACTL6B-BICRA-SMARCA2 variant: enables, NAS PMID:29374058
- VCP-PLAA AAA ATPase complex: enables, NAS PMID:19887378
- ATP10A (ATPase phospholipid transporting 10A (putative))
- GBAF (SWI/SNF) ATP-dependent chromatin remodeling complex, ACTL6A-BICRAL-SMARCA2 variant: enables, NAS PMID:29374058
- Brain-specific SWI/SNF ATP-dependent chromatin remodeling complex, ARID1A-SMARCA4 variant: enables, NAS PMID:10078207
- Neural progenitor-specific SWI/SNF ATP-dependent chromatin remodeling complex, ARID1B-SMARCA4 variant: enables, NAS PMID:10078207
- Neural progenitor-specific SWI/SNF ATP-dependent chromatin remodeling complex, ARID1A-SMARCA4 variant: enables, NAS PMID:10078207
- SWI/SNF ATP-dependent chromatin remodeling complex, ACTL6B-ARID1B-SMARCA4 variant: enables, NAS PMID:10078207
- SWI/SNF ATP-dependent chromatin remodeling complex, ACTL6A-ARID1B-SMARCA4 variant: enables, NAS PMID:10078207
- VCP-FAF1 AAA ATPase complex: enables, NAS PMID:21645854
- Muscle cell-specific SWI/SNF ATP-dependent chromatin remodeling complex, ACTL6B-ARID1A-SMARCA4 variant: enables, NAS PMID:10078207
- DNA replication factor C complex, ATAD5 variant: enables, NAS PMID:38871854
- Dynein-2 complex, light-chain variant 5: enables, NAS PMID:25470043
- VPS4A/B complex: enables, NAS PMID:16601096
- Condensin I complex: enables, NAS PMID:17268547
- SWI/SNF ATP-dependent chromatin remodeling complex, ACTL6A-ARID1A-SMARCA2 variant: enables, NAS PMID:10078207
- CMG helicase complex: enables, NAS PMID:22474384
- GET complex: enables, NAS PMID:17382883
- Dynein-2 complex, light-chain variant 2: enables, NAS PMID:25470043
- GBAF (SWI/SNF) ATP-dependent chromatin remodeling complex, ACTL6B-BICRA-SMARCA4 variant: enables, NAS PMID:29374058
- ATP8A1 (ATPase phospholipid transporting 8A1)
- Polybromo-associated SWI/SNF ATP-dependent chromatin remodeling complex, ACTL6A variant: enables, NAS PMID:11078522
- BCDX2 complex: enables, IDA PMID:37344587
- VCP-DERL2 AAA ATPase complex: enables, NAS PMID:16449189
- Polybromo-associated SWI/SNF ATP-dependent chromatin remodeling complex, ACTL6B variant: enables, NAS PMID:11078522
- VCP-UBXN2B AAA ATPase complex: enables, IDA PMID:33058883
- Neuron-specific SWI/SNF ATP-dependent chromatin remodeling complex, ARID1A-SMARCA4 variant: enables, NAS PMID:10078207
- TIM23 mitochondrial inner membrane pre-sequence translocase complex, TIM17A variant: enables, NAS PMID:10339406
- Dynein-2 complex, light-chain variant 8: enables, NAS PMID:25470043
- Muscle cell-specific SWI/SNF ATP-dependent chromatin remodeling complex, ACTL6A-ARID1B-SMARCA4 variant: enables, NAS PMID:10078207
- 26S proteasome complex: enables, NAS PMID:19489727
- Neural progenitor-specific SWI/SNF ATP-dependent chromatin remodeling complex, ARID1B-SMARCA2 variant: enables, NAS PMID:10078207
- VCP-NPL4-UFD1-UBXN7 AAA ATPase complex: enables, NAS PMID:39329031
- SWI/SNF ATP-dependent chromatin remodeling complex, ACTL6A-ARID1B-SMARCA2 variant: enables, NAS PMID:10078207
- R2TP core co-chaperone complex: enables, NAS PMID:29662061
- VCP-NPL4-UFD1-UBXN1 AAA ATPase complex: enables, NAS PMID:33712450
- Brain-specific SWI/SNF ATP-dependent chromatin remodeling complex, ARID1B-SMARCA2 variant: enables, NAS PMID:10078207
- VCP-UBXN6 AAA ATPase complex: enables, IMP PMID:19818707
- Neural progenitor-specific SWI/SNF ATP-dependent chromatin remodeling complex, ARID1A-SMARCA2 variant: enables, NAS PMID:10078207
- TIM23 mitochondrial inner membrane pre-sequence translocase complex, TIM17B variant: enables, NAS PMID:10339406
- GBAF (SWI/SNF) ATP-dependent chromatin remodeling complex, ACTL6A-BICRA-SMARCA4 variant: enables, NAS PMID:29374058
- ATP11A (ATPase phospholipid transporting 11A)
- ATP8B2 (ATPase phospholipid transporting 8B2)
- SWI/SNF ATP-dependent chromatin remodeling complex, ACTL6B-ARID1B-SMARCA2 variant: enables, NAS PMID:10078207
- Brain-specific SWI/SNF ATP-dependent chromatin remodeling complex, ARID1A-SMARCA2 variant: enables, NAS PMID:10078207
- ATP10D (ATPase phospholipid transporting 10D (putative))
- R2T co-chaperone complex: enables, NAS PMID:29844425
- ATP11C (ATPase phospholipid transporting 11C (ATP11C blood group))
- VCP-NPL4-UFD1-FAF1 AAA ATPase complex: enables, NAS PMID:28819009
- GBAF (SWI/SNF) ATP-dependent chromatin remodeling complex, ACTL6A-BICRAL-SMARCA4 variant: enables, NAS PMID:29374058
- ATP8B4 (ATPase phospholipid transporting 8B4 (putative))
- BRCA1-C complex: enables, NAS PMID:29709199
- Peroxisomal receptor export module complex: enables, NAS PMID:35805150
- R2SP co-chaperone complex: enables, NAS PMID:29844425
- SWI/SNF ATP-dependent chromatin remodeling complex, ACTL6B-ARID1A-SMARCA2 variant: enables, NAS PMID:10078207
- Neuron-specific SWI/SNF ATP-dependent chromatin remodeling complex, ARID1B-SMARCA2 variant: enables, NAS PMID:10078207
- Muscle cell-specific SWI/SNF ATP-dependent chromatin remodeling complex, ACTL6A-ARID1A-SMARCA2 variant: enables, NAS PMID:10078207
- ATP8B3 (ATPase phospholipid transporting 8B3)
- ATP10B (ATPase phospholipid transporting 10B (putative))
- Muscle cell-specific SWI/SNF ATP-dependent chromatin remodeling complex, ACTL6B-ARID1A-SMARCA2 variant: enables, NAS PMID:10078207
- Muscle cell-specific SWI/SNF ATP-dependent chromatin remodeling complex, ACTL6A-ARID1B-SMARCA2 variant: enables, NAS PMID:10078207
- VCP-NPL4-UFD1-FAF2 AAA ATPase complex: enables, NAS PMID:28819009
- VCP-DERL3 AAA ATPase complex: enables, NAS PMID:16449189
- Embryonic stem cell-specific SWI/SNF ATP-dependent chromatin remodeling complex: enables, NAS PMID:11078522
- DNA replication factor C complex, CHTF18 variant: enables, NAS PMID:12930902
- Neuron-specific SWI/SNF ATP-dependent chromatin remodeling complex, ARID1B-SMARCA4 variant: enables, NAS PMID:10078207
- Nuclear origin recognition complex: enables, NAS PMID:32808929
- Dynein-2 complex, light-chain variant 1: enables, NAS PMID:25470043
- NuA4 histone acetyltransferase complex: enables, NAS PMID:14966270
- ATP11B (ATPase phospholipid transporting 11B (putative))
- VCP-AMFR AAA ATPase complex: enables, NAS PMID:16275660
- ATP8B1 (ATPase phospholipid transporting 8B1)
- Brain-specific SWI/SNF ATP-dependent chromatin remodeling complex, ARID1B-SMARCA4 variant: enables, NAS PMID:10078207
- SWI/SNF ATP-dependent chromatin remodeling complex, ACTL6A-ARID1A-SMARCA4 variant: enables, NAS PMID:10078207
- GBAF (SWI/SNF) ATP-dependent chromatin remodeling complex, ACTL6B-BICRAL-SMARCA4 variant: enables, NAS PMID:29374058
- VCP-NSFL1C AAA ATPase complex: enables, NAS PMID:16601695

Identifier: GO:0016887
Synonyms: adenosine 5'-triphosphatase activity; adenosine triphosphatase activity; adenosinetriphosphatase activity; ATP hydrolase activity; ATP phosphohydrolase activity
Parent terms: is a ribonucleoside triphosphate phosphatase activity; part of ATP-dependent activity
